Disease: X-linked spermatogenic failure 2
Species: Saccharomyces cerevisiae S288C
Database: Alliance of Genome Resources disease annotations
Description: A spermatogenic failure that is characterized by meiotic arrest of spermatocytes and mixed testicular atrophy that has material basis in X-linked inheritance of mutation in the TEX11 gene on chromosome Xq13.
Identifier: DOID:0070185
Synonyms: male infertility from defect in meiosis; SPGFX2; TEX11-RELATED CONDITION
Parent terms: is a X-linked recessive disease; is a spermatogenic failure; is a azoospermia
Evidence codes: IEA electronic annotation

Associated genes (1):
- SPO22 (Spo22p): implicated via orthology, IEA based on TEX11 (Hsa)
